Compound: PD169464
Species: Homo sapiens
Database: Probes & Drugs

Targets (19):
- PSMA2 (proteasome 20S subunit alpha 2): biochemical pActivity 7.2
- PSMB8 (proteasome 20S subunit beta 8): biochemical pActivity 7.2
- PSMA4 (proteasome 20S subunit alpha 4): biochemical pActivity 7.2
- PSMB2 (proteasome 20S subunit beta 2): biochemical pActivity 7.2
- PSMB1 (proteasome 20S subunit beta 1): biochemical pActivity 7.2
- PSMB6 (proteasome 20S subunit beta 6): biochemical pActivity 7.2
- PSMB3 (proteasome 20S subunit beta 3): biochemical pActivity 7.2
- PSMA1 (proteasome 20S subunit alpha 1): biochemical pActivity 7.2
- PSMA5 (proteasome 20S subunit alpha 5): biochemical pActivity 7.2
- PSMB10 (proteasome 20S subunit beta 10): biochemical pActivity 7.2
- PSMB11 (proteasome subunit beta 11): biochemical pActivity 7.2
- PSMA3 (proteasome 20S subunit alpha 3): biochemical pActivity 7.2
- PSMA6 (proteasome 20S subunit alpha 6): biochemical pActivity 7.2
- PSMB4 (proteasome 20S subunit beta 4): biochemical pActivity 7.2
- PSMB7 (proteasome 20S subunit beta 7): biochemical pActivity 7.2
- PSMB9 (proteasome 20S subunit beta 9): biochemical pActivity 7.2
- PSMA8 (proteasome 20S subunit alpha 8): biochemical pActivity 7.2
- PSMB5 (proteasome 20S subunit beta 5): biochemical pActivity 7.2
- PSMA7 (proteasome 20S subunit alpha 7): biochemical pActivity 7.2
